Set: LSM domain, eukaryotic/archaea-type
Species: Saccharomyces cerevisiae
Database: YeastEnrichr library InterPro Domains 2019
Set type: genes whose proteins contain a domain or belong to a family

Genes (16):
- SMX3 (mRNA splicing protein SMX3)
- LSM1 (Lsm1p)
- SME1 (mRNA splicing protein SME1)
- LSM8 (U4/U6-U5 snRNP complex subunit LSM8)
- LSM6 (U4/U6-U5 snRNP complex subunit LSM6)
- MAK31 (Mak31p)
- SMD1 (mRNA splicing protein SMD1)
- LSM5 (RNA-binding protein LSM5)
- LSM7 (Sm-like protein LSM7)
- SMB1 (mRNA splicing protein SMB1)
- LSM3 (U4/U6-U5 snRNP complex subunit LSM3)
- LSM4 (U6 snRNA complex subunit LSM4)
- SMD2 (mRNA splicing protein SMD2)
- SMX2 (mRNA splicing protein SMX2)
- SMD3 (mRNA splicing protein SMD3)
- LSM2 (Sm-like protein LSM2)
